Organism: Homo sapiens
Source: Enrichr library Panther 2016
Set type: genes taking part in a curated pathway
Resource: http://www.pantherdb.org/pathway/

Genes (24):
STAT1, JUN, MKNK1, MEF2C, ATF2, TXN, MAPK14, MAP2K4, ELK1, MAPK13, MAP2K3, MAPK8, MYC, BCL2, MKNK2, DUSP10, MAPK11, LOC101930123, MAP2K6, DDIT3, MAX, PLA2G4A, MAPK12, MAPK9

Gene list: Oxidative stress response Homo sapiens P00046
